Organism: Homo sapiens
Source: GTRD 20.06 (part 4 of 4)
Method: at least one ChIP-seq meta-cluster of the factor in the promoter, -1000 to +100 bp from the transcription start site

Bound genes, continued:
MVP, NEDD4L, NIFK, SMASR, ZNF629, SEPTIN2, ESS2, SLC5A8, AL138767.1, HACD3, ENSG00000256377, CDK12, TRMT11, RPS24, SASH1, UBE2N, KIF20B, VTRNA1-2, ABCA17P, FOXRED1, DNAJC18, B2M, CLTC, CCNL1, SULF2,
DYNLRB2, EXD2, MLF1-DT, ZNRD2, VARS2, MAP1S, TSPYL4, EXOC7, VPS25, OLA1, AC026691.1, TBL1X, RUNDC3B, MICU2, WDR20, MIR4783, ENSG00000256950, CSF2, RIMOC1, H2BC26, RNU6-1055P, TRIM40, AREG, WARS1, TMCO4,
NTHL1, FASTK, CCDC124, IL17RD, RMC1, UBA5, PRELID3B, MRPS31P5, SCUBE2, VAMP8, PISD, MORN4, GABRB1, SMAP2, RBFOX2, RPF1, PRDM10, TTLL4, TIMM10B, AL449266.1, MRPL19, S100P, CRACR2B, ATP5F1E, AC009486.1,
SLC5A1, ATL2, HERC4, LOC124904634, CD164, RAB3IL1, HOXC6, RNASEH2B, RNA5SP155, SLC60A2-DT, RPS6, DMXL1, RNU4ATAC, POLE3, B3GNT4, ERBB2, NUP62, KCNV1, RAB35-AS1, DPP9, FIZ1, UQCR10, HSPA5-DT, SLIRP, TMEM106C,
ENSG00000250600, PIP4K2C, IER3IP1, RNU12, CC2D1A, SEMA3A, GTF3C6, PDIK1L, SHKBP1, PLEKHS1, ENSG00000197182, BTNL8, ENSG00000225173, LIG3, RNU1-55P, AC104123.1, RAB5IF, DCAF12, ARL2, PXN, ENSG00000272894, CDC20, ENSG00000271361, AHCY, TOPORS,
RLIG1, LINC00921, SMARCAD1-DT, DNAH9, KIAA0319L, MNS1, CSF1, TADA2A, ENSG00000259827, YTHDF2, DDA1, UQCC4, ATP10D, MRPS24, HEATR5B, ATF7IP, MRTFA, MTMR4, LINC01562, PRRG1, DNMBP-AS1, TMEM267, EHD4, HNRNPUL1, CKB,
RGS9, GRN, STXBP3, GLCE, ARNT2-AS3, ALG10, IFT56, ZNF252P, IFT70B, CRTAP, KDM1B, DPH2, AHI1, AXIN2, RPL17-C18orf32, NRN1, SYNGR4, HAS3, ZUP1, MIR548AL, RSPRY1, ZNF317, CYP26B1, DPH1, UPF3B,
MANSC1, BX284668.6, SEC14L1, HGFAC, ADIPOR2, GLUD1P3, TBC1D1, CDK13, RSL24D1, ANAPC15, RILP, MIR762HG, SNORA17B, TMCC1, NDUFAF4, AL357936.1, RBSN, CIAPIN1, SH2D6, SEPTIN7P2, ALDH1A1, BRMS1L, AC068389.2, ZNF18, KBTBD7,
UBE2O, NOP56, ENSG00000268750, ENSG00000166272, NUCB1, TAL1, MAP1A, LINC02202, AKIP1, EEF1AKMT1, RCBTB2, PARK7, EMX1, EDRF1, TUBA4A, MYL6, TADA1, ARHGAP27, GTF2H4, HECTD4, RNASEL, HIF1A, PIGG, NFYC, ENSG00000282836,
FAM221A, EXOC1, ENSG00000255951, TAF13, MIR3173, CCND3, PPP1R9B, CIRBP, STAP2, RNF215, STRADB, AFDN, HAGH, OSER1-DT, ATXN3, TRMT44, HMGB1, ENSG00000253552, RNF20, BTNL12P, NINL, PTS, DDX39A, RPL21, RBL2,
HAUS5-DT, TRIM29, GORASP2, XRCC4, PHF6, MRPS28, ENSG00000120341, MAP2K6, HCG9, LOC100419318, RRBP1, EHD2, CNTROB, SNUPN, CYB5R4, ENSG00000255139, LRP8, ENSG00000255568, FAAP20, CASC11, INIP, SDHAF3, LOC100507250, ERLN, LINC00112,
GAREM2, UBOX5, DEPDC1-AS1, RAD9A, TMEM63B, FCSK, SNCAIP-AS3, ZCWPW2, B4GALT3, ZNF213-AS1, CFL1P1, MAP3K2-DT, SPHK2, RDH11, TRIP10, LINC02716, HOOK3, CASP3, PPP3CB-AS1, CBR1, NDUFV1-DT, LRIG1, DGAT1, TPM3, TMEM150A,
GCNT3, CDKN2B-AS1, CORIN, MRPS21, ENSG00000279708, CIDECP1, TAF8, SCN9A, RN7SL2, ANGEL2, RTF1, IQCK, SNORA24, UXS1, HTRA2, FAM111A, TBL3, FBXO7, ENSG00000237137, MALSU1, AL356310.1, TTYH2, ASAP3, YAP1, PNKD,
NDFIP1, GSS, PIKFYVE, LMO7-AS1, CORO1C, RANBP10, SLC25A20, SH2D7, ZFHX2, CFAP20DC, NUDT3, MT1A, VPS33A, SOS1, SLC38A10, SNX33, TDRKH, NUDT15, MOK, ZNF410, SLC25A32, SLC35A3, RGS19, MSANTD3, HPCAL1,
UBE2R2, H2AC11, MAP3K2, CCDC24, RPL7AP47, SNHG15, TUBGCP6, ARAF, AC120024.1, MAFF, AMZ2P1, WDSUB1, SLC30A9, RPL32, SLC39A8, TSC22D4, ENSG00000124224, POLR3K, BLVRA, RNPS1, PRDM10-DT, RTRAF, ODF2, ALDH3A2, INVS,
MNT, DBT, FER, MIR3659, CNPPD1, ENSG00000260156, TECPR1, TRIAP1, ZNF611, GTF2B, FAAH2, AP000781.1, RNF5, RDUR, HMG20A, SNORA26, ZNF557, COLGALT1, AFTPH, LCMT1-AS1, DDX5, WDR44, MST1R, UGGT1, CAPN1-AS1,
ALKBH3, GUSBP11, CEBPZOS, AL049780.2, TOPBP1, RTN4IP1, LRP6, AP005137.2, AC079949.1, PLEKHG2, TIAL1, NAMPT-AS1, ELOVL6, EFNA3, ZNF564, RAB3GAP1, HDHD3, FBXO31, ENSG00000275386, ANAPC1, NEDD9, LOC124902629, LTO1, ZNF689, HYAL3,
AL139035.1, ENSG00000270954, FARP2, NBR2, LDAF1, TCP1, TLE4, LUC7L3, COX7B, SPACA3, PSPH, DGLUCY, NPRL2, ZNF106, JMJD6, ZNF502, TWNK, ASH1L, ZNF121, LOC124903956, COPE, LINC01898, CENPC, TRIB2, PINX1,
PXN-AS1, SLC30A7, HOOK2, ZMAT5, GLIS3, PYROXD2, ENSG00000272269, GOLGA3, TUBGCP2, CGB7, KAT14, RB1, AC147067.2, METTL13, GCC2, ACSL1, PRSS16, PRKCI, LOC124902769, LDHA, KLHDC9, ENSG00000224032, AF111167.1, USF1, AC026191.1,
KRCC1, RAI1, PAQR4, VTRNA2-1, KATNAL1, TUBGCP5, TTC27, ENSG00000231881, GMPPA, TSTD3, ASPHD1, YARS1, WIZ, CAST, EXO1, EPHX2, BUD13, GIPC1, MSH5, FOSL1, ATP5MF, LINC01271, RGL2, USP6NL, GSTZ1,
MAST4, NLN, Z98752.4, AAMP, MXI1, TECR, ENSG00000137843, ENSG00000004866, BAIAP2L1, ACVR2B-AS1, JPX, TAOK3, MAX, POP4, NEU3, ENSG00000259843, HDAC5, FANCL, SH3BP1, KAZALD1, ENSG00000230337, ZNF322, CIB1, ZSCAN32, SPTBN4,
CCDC102B, UTP11, GSTO2, TTC13, TMEM127, KALRN, ENSG00000256632, TKT, ARPC1A, DCTN6, ATG101, RANGRF, POLR2B, TFCP2L1, DNAJB14, SLC35E4, POLR3GL, CRYBA2, PHETA2, MEF2C-AS1, NEMP2-DT, ENSG00000237879, MED28, HEATR3, ARAP1,
AC015795.1, SH3YL1, AC096920.1, RASSF6, SULT6B1, ATG4C, BNIP1, CYP2S1, ENSG00000263809, ERCC4, LOC124900562, SCARNA17, ENSG00000247317, PRMT7, ENSG00000263063, SLC26A6, LINC01635, RBPJ, ADO, CEBPD, KIF16B, TTC33, TFRC, PLEKHA4, PUM1,
TM7SF3, ALKBH5, NCOR2, ENSG00000253390, PSTK, SPATA33, LOC93429, ZSCAN26, ENSG00000279022, RBCK1, GFOD2, PURPL, NUFIP1, GORAB-AS1, PLOD3, BOP1, NEK2-DT, OSBPL7, MIR3928, C22orf23, WFDC3, TTF2, NAPEPLD, VAMP7, GDF5,
TRIP11, LACC1, PDLIM7, TMC4, AL161937.1, A1CF, AC006076.1, ZNF273, CGN, ZNF324B, TIMMDC1, NMUR1, AL117332.1, AC011445.2, LGALS4, FBXW2, TCF3, STRN3, QPCTL, LAPTM4A, H2BC9, BCL2L2, PET117, MFGE8, ZNF219,
RIOX2, TMEM70, FUT2, THG1L, RNF186-AS1, FBXO48, ENSG00000237021, DHRS1, ZXDC, IFRD1, TRIM44, STAU2, TMED4, RIPK1, SCML1, TMEM60, RCC1, GAS2L1, BLOC1S1, DNMBP, FGF7, INAFM1, ARGLU1, RGS9BP, DPF2,
ENSG00000244879, CHEK2, COPZ1, AC131235.3, MYZAP, AKIRIN1, IFT20, EHMT1, JOSD1, LEMD2, GCOM1, SAMD4B, MLKL, OTULIN, HOXD3, ATP5F1C, PPIL2, CPSF1, PPP2R5E, EXOSC10, KIAA0825, DEPDC5, ENSG00000268400, HSPB1, ENDOG,
RNVU1-14, SCARNA13, ZNF282, ENSG00000283201, ENSG00000229766, DNAJC4, RPL5, DYNLT1, LINC01910, ENSG00000257155, EMP2, PLSCR1, PEAR1, FAM222A, OGDH, PRPF38B, PSMA4, ARSJ, HOXB9, CLIP2, LINC01011, MOSPD2, RAET1E, MTPAP, FUZ,
GIRGL, MPZL2, LRRC59, SFSWAP, BUD23, COA5, MASTL, DLGAP5, MRPL52, ZRANB3, HSCB, KLHDC3, FDPS, SETDB2, FBXO42, ZBTB37, CCNE2, LYRM4, ESPL1, ENSG00000237054, ZNF33A, TRAPPC2, CDC37L1, BRIX1, FLOT1,
MBOAT2, FEM1A, SATB2, NAGK, TBC1D2B, SCGN, LRRC40, SH2D2A, PDK3, LUC7L, ALDH2, ZNF235, AMN1, CEP120, SNORD99, RARS1, ENSG00000272459, RCC1L, SDE2, RAB14, ARMC10, HOXB4, PDCD7, HSDL2, ENSG00000214439,
ENKUR, DIS3L2, USP30, RNU7-27P, HCFC1R1, HIF1AN, AC011518.1, TRAM1L1, FHL1P1, ALG6, AC009309.1, STX8, AC118344.1, ARRDC1, TSPAN31, DDX41, ALG10B, TSPAN5, GTF2I, BAZ2B, MCM8, ORMDL3, LOC124901405, CTSW, LRRC27,
AP001107.3, MPRIP, GZF1, PPP2R5C, ENDOD1, SMNDC1, ARMH4, ARHGEF28, NEK7, ATP6V1E1, WWP2, TP53I3, ENSG00000250522, RASGRP4, ENSG00000246095, CLSPN, NIT1, AP001437.1, AHRR, ITPRID2, LINC01465, SP3, ZNF133, RNFT1, NWD1,
PI3, LINC01287, SH2D5, DDX6, ATP8B1-AS1, H2AZ2, SNORA71D, ZNF749, ENSG00000233730, MBTPS1, STEAP2, RDH13, DAPK1, LINC02253, ENSG00000236807, MAP2K7, ENSG00000176124, GDPD5, TPP2, ENSG00000264538, ENSG00000188002, HNRNPF, CDC7, ARPIN-AP3S2, MARCHF3,
USP47, MIR5588, ZDHHC16, ZNF44, FXN, OXNAD1, LRRC51, LIMA1, LOC112268270, ENSG00000233170, CSGALNACT1, MIGA1, CHIT1, TLE1, LINC03014, ZWINT, ENSG00000272752, GSK3A, PERP, CCAR1, ZNF837, ANAPC13, ARPC4, SMIM15, KLF10,
MIR6720, HRCT1, B3GALNT2, RER1, GALNS, DEPDC7, ENSG00000273269, ENSG00000248050, SEMA3B, COG2, DUSP16, SEPTIN7P9, RNPEPL1, C19orf48P, QARS1, NEDD4, AC009961.1, CLDND1-AS1, LRP4-AS1, ZDHHC13, CFAP161, RTTN, ENSG00000258658, XNDC1N, CFLAR-AS1,
WDR13, TCEANC2, HILPDA, SDCBP2-AS1, VPS52, ENSG00000228242, FDXR, TRIO, INSIG2, SLC25A27, CRK, ZDHHC9, AC242426.3, TMEM182, TLDC2, IPO7, DENR, RSL1D1, CD55, AC112907.3, PBX2, MT1F, CNOT4, YWHAQ, RUSF1-DT,
CRTC2, BCL2L13, TRAFD1, MAFK, PI4KB, CAPZB, ZFP62, ZFAT, MLXIP, GTPBP3, H2AX, ZCCHC8, NRAS, ENSG00000235371, LGALS8, TMED7-TICAM2, SRRM1, PLEKHA8, STARD7, CLN8-AS1, GAL3ST1, MBOAT7, AC004825.2, RAB3C, DNAJC17,
CCT6P1, SELENOI, SLC44A4, ENSG00000260874, ENSG00000282827, CEP70, FOXN2, EGR2, ENSG00000256514, ENSG00000262633, COL7A1, CALCOCO2, RAB4B, CKAP2L, ROCK2, WNT5B, DLL4, SORD2P, PICK1, TIGD2, EIF4E2, ENSG00000258881, SESN1, MEIS2, GPI,
ENSG00000231188, ELOVL5, ENSG00000258077, SRP14-DT, TMEM219, SETD1A, AC005332.4, FAM156A, TOGARAM1, UBE3C, DLK2, CALM1, RBMX, RNF181, PTPRO, ENSG00000281348, AL442128.2, ENSG00000278863, KIAA1958, SNX10, SLC25A19, ENSG00000180071, TFAP2A, IFNAR2, PLXND1,
FUCA1, NSUN6, ENSG00000245958, ANKRD13A, ZGRF1, AL645608.8, WDR83OS, ENSG00000269303, CENPQ, EP300, MYOF, ALDOA, MAPKAPK3, DIP2B, DLX6, PHRF1, HSPA13, NCAPG, C1orf167, FGFRL1, SRSF10, DTNB, NEPRO-AS1, RELCH, TTC14-DT,
JTB-DT, LINC01276, LINC01962, TBC1D22B, CDKN2C, ACE, EXOC5, NELFA, SLC27A3, FYTTD1, LRRC73, AP000892.1, SLC30A5, KRT14, ENSG00000245330, LAMTOR5-AS1, RNU6-2, MSMO1, ENSG00000248101, SH3D19, SFXN2, FBXO8, PDE5A, LRCH3, FAM3D,
ENSG00000280161, ABCA7, SYAP1, PICALM, TSLIG1, ZNF514, CDNF, PREPL, ARL3, ENSG00000232912, NMRAL1, KDSR, TBC1D10A, PHF3, ADD3, KIF2A, ENSG00000236352, NHLRC1, MIA2, REPIN1, ADI1, ENSG00000233860, PRKCD, ZNF706, CPNE5,
TMPOP2, ENSG00000267278, ABCD4, PREP, PCNX3, SIL1, AC100791.2, MRPL11, TRAF7, GAS2, HLA-F-AS1, PEBP1, ENSG00000278050, FEN1, CTBP1, ATP8A1, ENSG00000229539, SELENOW, IMPDH1, ARHGAP45, MAGIX, EGLN1, OFD1, ZNF585A, ATP5IF1,
MIR3913-1, FAM135A, XRN1, IGSF9, TSPAN2, CLIP1, USP3-AS1, TAF5, ENSG00000225442, AC090970.2, RBM14, AC005828.4, MEF2A, ZKSCAN5, PLOD1, H2AC21, BOD1, TBC1D31, CLDN2, SPINT2, SH2B1, FAM229B, ZNF587B, NIPAL4, SH3TC2,
LCK, LINC01558, PRR4, C17orf100, ENSG00000272822, ELOVL1, MUC13, TMEM14A, GINS4, USP48, SGO2, SMIM20, KANSL1, LIAT1, WDR73, AC027682.6, PIGO-AS1, ENSG00000260778, ENSG00000246889, ENSG00000267676, ENSG00000164053, MRPS25, TMCC2, SH2D4A, ENSG00000255790,
FOXM1, TACO1, PSORS1C1, AC008440.3, HEG1, OXA1L-DT, MCUB, TJAP1, PIP5K1B, GRHPR, ENSG00000272523, SREBF2, MIR4665, RAE1, MRPL30, B9D1, DOK1, PDXDC1, MNAT1, AC016257.1, MAPRE2, EFHD1, ENSG00000232298, MIMS1, JAGN1,
SUPT5H, NHEJ1, TGFA, AC015912.3, SLC25A11, OGG1, CDC37, POGK, NEK2, SLC16A10, CCDC12, KHDC4, ENSG00000250496, GABARAP, FGD4, LINC00687, ABCG2, TIGD3, OSBPL11, PMS2P3, G6PC3, MRPL20, RPS25P3, AL358472.4, AHSA1,
ENSG00000259867, PPIE, DNASE1, TRPV4, ENSG00000261886, STAG3L5P, TMEM82, NXNL2, HLA-A, ZNF524, MED22, GFOD1, MYOM2, TMEM54, UST, AC087239.1, TSC22D2, DOCK7-DT, CNTLN, CUTC, ERP29, OSBPL3, ZNF286B, FBXW9, ENSG00000260430,
ZFYVE1, ZDHHC4, PTPRH, GPA33, TNPO1, MLLT10, FPGT, TYSND1, DGUOK, SEC24B-AS1, RCC2, ANKZF1, VRK1, PIGO, RBM33, TMT1B, AC009097.4, ENSG00000262728, SOCS5, BCL9L, KCTD9, LRP3, TFG, PAM, AC145124.1,
HCG20, LINC01978, LACTB, AGR3, SYT8, PRPF31, NUP50, DYNLRB1, ATG12, NECAP2, SLC3A2, RTCB, ZNF385A, LOC105370103, MPC2, RPL10A, MVB12A, AC025766.1, ENSG00000279257, SLC25A13, RNVU1-2, LRRIQ3, CROCCP2, ENSG00000279283, HOXA10,
AL121782.1, LNPK, ENSG00000250933, HSPG2, SFTA2, SYNGR3, ENSG00000282996, GOT2, ENSG00000235237, ZNF823, ITPRIPL2, LOC101927702, CREB3L1, NEURL2, MIR6089, DLD, DEAF1, PPIC, PAK6-AS1, MYOM1, SEC22C, SLC4A1AP, AC001226.1, SLCO2B1, AC018761.2,
ZNF384, CCDC78, GRAMD1A, EMSY, ENSG00000215483, RPS6KA5, CHROMR, ENSG00000244513, RNU7-30P, HMGB3P22, AMD1, HDHD5, AC090844.2, APC2, ETV4, ENSG00000224897, ATF6, AFAP1L1, ATAD3B, H2BC21, CEP170, COMTD1, PHF11, BCS1L, CASP7,
ARRDC3-AS1, ENSG00000224647, UNK, MIR3684, ENSG00000259826, SEC62, RDH10, DNAAF10, TAX1BP1, ZNF417, PRKG2-AS1, MYO15B, STIM2, EARS2, ENPP1, H4C16, FBRS, PGBD2, CPB2-AS1, SKA3, EOLA2-DT, BPHL, RUFY1, AGGF1, POLR2M,
ENSG00000230955, HELB, ENSG00000231170, PGM5P2, RIOK1, ARHGAP42-AS1, MZT2B, VASP, IVD, PEMT, COG6, PRR5L, BPTF, BMPR1A, SYTL1, WASL, AC012317.1, MBL1P, DOCK4, MAPKAPK5-AS1, COQ9, BBOX1, VGLL4, SH2B3, PIH1D2,
RPS15A, MYL12B, ZNF627, GAS1RR, AC114488.3, SLC41A1, GARIN5A, CDKN2D, HPN-AS1, ACTN1, PICART1, KLF4, PVT1, CDK11A, REEP3, IRAK1, IP6K1, RPP38-DT, ENSG00000197912, BZW1, IGFL2-AS1, MIR194-2HG, ANKRD24, PTPRE, SNORA57,
ALOX12B, ATP6V1B1-AS1, HECW1, PDP2, PPP1R7, RNA5SP60, ABHD2, E2F7, ALDH1B1, ADGRE2, BLTP2, CDH24, TRMT1L, VRTN, LOC101928295, IREB2, CD2AP, RPS21-DT, INTS5, AC008738.1, FUBP3, ATOX1, THAP8, MUTYH, DOK4,
MCTS2, TAF7, RNU2-17P, NPR3, COMMD10, HNF4A, RB1CC1, ENSG00000246560, CASP9, PTMA, LOC124903398, BCDIN3D, MCIDAS, BET1L, MIR6853, RC3H2, SPATA13, DOCK1, MIEF2, GPR39, FAABTP, FNBP4, IL6ST, CYP4F3, CUTA,
NDFIP2-AS1, SPACA4, RPL13P5, C6orf120, ENSG00000279691, TXK, HOOK1, ENSG00000276784, COL4A4, ARHGEF37, TRMT10C, ENSG00000283332, AC020978.4, TTLL11, RAB2B, IKBKE, LDLRAP1, SLC43A1, TMEM63A, TGOLN2, DRG1, PPM1A, HBP1, ENSG00000277324, ZCCHC17,
ENSG00000254027, LINC00652, IQGAP3, LCA5L, PURB, RWDD1, MED1, SNORD42B, NDE1, EIF1AX, CDADC1, NCOA7, ENSG00000254363, FSIP1, PLAG1, CEP95, CCDC93, ATXN7L3, DENND2C, SAXO6, LANCL2, GJB3, SLK, KREMEN1, ENSG00000268744,
CABLES2, TNNT1, LINC00543, ZNF565, LOC100996437, CCDC136, LMF2, NECTIN1, MAP3K11, TMEM107, GPR160, ENSG00000226041, RNF216P1, DEDD, ZSCAN25, ABHD5, DNPEP-AS1, APEX2, ENSG00000216331, NAPB, ZNF391, TPD52, MPG, POLR3D, ENSG00000145391,
MCOLN3, ABCA5, KANK2, DNAJC30, EVI5L, TMED1, ENSG00000245904, SLC7A7, RNF2, BSDC1, TMX2, GATA6, NARS1, TUT7, SNED1, ZMYM4, TJP1, RNF40, HGSNAT, PCGF3-AS1, DNAAF4-CCPG1, PRRG4, ZNF460-AS1, TSACC, SAT2,
PHC1, SNTB2, MOGAT3, WDR43, SHARPIN, CA2, DAND5, ENSG00000182621, DPCD, OXA1L, SECISBP2L, CAMTA1, NAF1, PGS1, ZNF600, ARRDC3, ETFDH, RAD54B, ENSG00000269172, APIP, APBA3, EIF3A, CSTF1, MKNK2, ENSG00000229947,
ELAVL1, TRIB1, SNORD54, BRPF3, CEP83-DT, PTPN14, IFRD2, DAGLB, AL353708.1, ZNF182, NCLN, ENSG00000250910, MAP2K2, CALR, AC074389.3, IFT74-AS1, SP2, IDE, PRCC, POLR1E, MED21, MT1E, PDLIM1, SDC4, SRGAP1,
ROR1, LOC100287808, RPL34-DT, SLC5A4-AS1, ORC2, RNVU1-27, BRAF, LOC105371006, CYP51A1, UBR3, TXNDC16, GALNT5, CYB561D2, HTD2, AARSD1, KRI1, ESRP1, LDHB, PDAP1, BTRC, AC114956.3, SOCS2, ZNF25, DHDDS, DCTD,
AL365356.4, ZSCAN20, AGER, BUB1, TTC8, KCNMB4, KPNA4, AP000721.2, ITGA11, WDR11, GABBR1, ENSG00000234775, BBS5, RBBP8NL, SEC63, BDH1, FUCA2, FBXO27, HIKESHI, GATAD1, HSF1, LRPAP1, ILF3, CA12, NRAV,
ZNF341-AS1, ZNF709, ZNF2, EPS8, ENSG00000273179, SPAST, TSGA10, C2orf92, PAFAH1B2, ELOC, PALS1, RPL26L1-AS1, AGBL5, EN1, TPR, MRPS35, GUF1, TMEM167A, TTBK2, CEMIP, FBXL12, MYRFL, SELL, SMC1B, AC116021.1,
ZNF563, ZNF76, RAD51-AS1, RN7SKP168, LRPPRC, HSP90AB1, FYCO1, MRPS15, UBA6-DT, AC068724.1, MEX3A, ING5, ENSG00000273217, MARCHF6, LINC02722, RANBP6, NAB1, AC008083.3, TOP1, PIP4P1, TLN2, DNAJA4, TAT-AS1, RDM1P5, PC,
TNFRSF10C, EAF1, EVPL, GLUD1, SLC17A5, ENSG00000255965, LOC105371430, RORA-AS1, SNRNP25, HIPK1, NYAP1, ZNRF1, HELLS, TXLNGY, FAUP4, KLRG1, CKAP2, CARD10, CD274, SLC37A4, JAK2, ENSG00000245552, TTC12, AUP1, ENSG00000280671,
CTSA, MAP4K2, HMBOX1, ENSG00000230310, IRF2, DCP2, ENSG00000233825, SGSM3, SLC9B1, ENSG00000214347, MARCHF9, SOS2, PHF13, ANPEP, LINC01569, AC022509.4, SZT2, AK2, ENSG00000258677, EIPR1, LINC01342, ENSG00000239523, Metazoa_SRP, LINC03065, ENSG00000272410,
ERCC2, FURIN, CLNS1A, IPO4, CHMP2A, WHAMM, CNNM4, SNX12, ZNF287, BTBD1, CDK6-AS1, CAMKK2, RAB27A, PELI1, ACO2, DHDH, SMARCA2, FGF17, LOC102724877, ATP6V0D1, ACTN3, DYNLT4, FLVCR1-DT, TSSK3, MTRR,
KIAA0586, ACLY, WDR38, PAIP1, BRAP, TPM1, GSTA4, PRKCZ, NDUFB6, UPF3A, ZNF501, THUMPD3-AS1, SEC1P, LCA5, LOC124904154, TNPO3, VMA12, CLUH, TUBG2, FYRD1, SNORA24B, SHOX2, LRRC20, DELEC1, ENSG00000224358,
ACSL5, MED6, CLUHP3, BTBD19, PSMD14, AL133551.1, CXCL8, ENSG00000250299, KLHL2, HOMER1, PTGR2, QRSL1, TEFM, BTN2A3P, SCD, PLBD2, ENSG00000279063, MNX1, EIF3L, SMIM31, ZNF623, BTBD9, LMBRD1, H2BC7, GMDS-DT,
H4C1, BRD3OS, ENSG00000266824, DDX11-AS1, MIGA2, NFKB1, AKAP6, VSIG10, ENSG00000280453, DESI2, SEMA4F, RAB7A, CDC26, TNFRSF18, GALNT11, CNOT1, AC009041.3, RPS19, SUPT4H1, PDZD8, AC134349.1, ENSG00000230118, MEMO1, AC245014.3, FUOM,
TACC3, ENSG00000255254, CNOT6L, DAD1, FAM194C, LARP7, ARL4A, POGZ, ATP6V0E2, ESCO2, SAP30, ABCC5-AS1, ABCC10, SF3A1, RXFP4, DIAPH1, HSBP1, TBL1XR1, PDE4C, SNRPF-DT, ENSG00000242242, AC091045.1, PLPP3, LINC03064, POLR3F,
GSDMD, PRMT1, ENSG00000204060, EFR3B, MEST, AC078909.1, ENSG00000262660, ENSG00000120709, AL118558.3, MRPS14, HDGFL2, IK, RSPH1, USP1, SNRNP70, CWC22, AC013565.3, SNHG20, SGTA, CUL7, TXNDC9, AP5Z1, NDUFB5, FAM234B, SPON1,
C4orf33, ZNF700, ACTA2, ENSG00000255198, PLK2, FAHD2A, CORO2B, ABL1, MIR6790, SCN5A, ASB4, INTS14, ALKBH7, NKIRAS1, ENSG00000278144, CIMIP6, COX17, ZNF286A, LINC01356, IL22RA1, MRPL9, HAVCR1, RNVU1-6, FERRY3, SLC39A7,
SLFN12, DMTF1-AS1, CYP51A1-AS1, AHDC1, MSLNL, TMEM18, CHRNE, ARHGEF3, MIR194-1, SEC31A, ZNF17, DHRS4-AS1, PKM, AC144836.1, FBXL2, ARMCX5, ENSG00000271849, MSMP, NIN, ENSG00000229931, L3MBTL1, ENSG00000224063, PSMD8, IDH1-AS1, LRSAM1,
AP003119.3, ENSG00000224043, PARD3B, MTRF1L, MYOM3, CA11, ERG, STIM2-AS1, SNORD101, NUP98, ENSG00000274430, AC093503.1, TSPAN3, RNF43, SMARCD3, PPP1R14B, MARCHF8, FAM193A, PGBD1, DTL, ZNF653, ENSG00000258790, ATAD2B, IRF3, PABIR1,
SERINC5, MRPL49, PMPCB, VIM-AS1, EXOC4, ENSG00000145979, PRRT1B, BCCIP, ELP3, LOC124900339, N4BP2L2, FXR2, KLC1, GSTK1, IPO11, ENSG00000279035, TPD52L2, NFKBID, AC068831.6, DSTN, H2AC13, ZBTB21, AC011815.1, RRAGC-DT, EIF4A1,
APOL2, OXR1, H2BC12, USP34, RPL18A, PHYHIP, STT3B, EFNA4-EFNA3, TRAPPC9, ENSG00000269307, PPCDC, YAE1, LINC-PINT, CCDC174, TIMM23B, HNRNPM, SET, TMEM192, DMAP1, ANO6, ACP2, PPARG, CCT2, AURKB, AFG2A,
ST6GAL2, NOP16, PWP1, COMMD8, NDRG1, CFAP45, MRPL54, CRAMP1, PPIEL, AC022784.3, UQCRC2, EXTL3, SEL1L, KAT7, SFPQ, WBP2, HS3ST3B1, FAM204A, NPFFR2, AKT1, LAMTOR1, C11orf52, LANCL1, ANG, LEF1,
AC084018.1, DDX19A, OCLN, CD24, RTF2, MIR4259, TMEM217, CCP110, TMEM115, AL139384.2, RN7SKP193, ZMYM1, INAVA, TRIP6, NICOL1, SLC41A2, CAMK2N2, PPFIBP2, WDR5, ETV2, ENSG00000198948, MLLT3, ENSG00000279114, EIF3I, DTD1,
ARRB1, CHD3, MLLT1, LINC01954, AC137590.2, ENSG00000224616, ZFAND1, ZNF644, ZNF579, ZMYND12, ENSG00000227671, TSLP, MRPS17, GTPBP2, ENSG00000225760, HINT1, ZNF354B, SECISBP2, ANKRD62, TOMM20, ENSG00000260565, C11orf98, SULT2B1, RIMKLB, PKP3,
ATF4, MACC1, BRD3, SZRD1, ALKBH2, MVK, SIAE, TIPE1, LOC107986277, SOWAHA, SAC3D1, ENSG00000271938, RPA2, TSLIG2, PKP4, SRRD, PLS1, LIX1L-AS1, SESN2, PRMT6, RFK, PAPSS2, MTRF1, MSL1, C19orf47,
LDB1, CXCL2, CCDC71, PSAP, CHMP1B, TGM2, CD70, AHCYL1, CLIC4, E2F3, ENSG00000267059, RPL22, HLCS-AS1, ASB13, POLR2H, SMCO4, SHH, CRACD, IQUB, EPM2AIP1, ADGRG7, SACM1L, HMOX2, ZNF189, SEPTIN7,
MRPL47, DDX18, MIR4470, ZNF516-DT, ZNF230-DT, TUFT1, USF2, ABCC3, TMEM9, TRMO, VDAC3, SKP1, RABEPK, TMEM161A, UFSP2, EPDR1, PLEC, IBA57, ENSG00000272663, ENSG00000186184, SAMD9, ENSG00000224505, NUP43, ENSG00000277035, RPL7,
AC005523.1, SSR1, RNU6-1276P, SRSF3, WFDC21P, SUPT3H, ENSG00000253549, ERLEC1, ENSG00000224988, TMEM161B, ZNF680, MAPK14, FMN1, ENSG00000273571, AC005332.1, HIRIP3, TRIM47, TOR2A, MIR31HG, NAA50P2, AC092279.1, SMARCA5, MMEL1-AS1, PEX3, ENO3,
MIS18A, CTDP1, XIST, ENSG00000261553, SRXN1, ENSG00000256861, ATXN7, NAA20, CREB5, RIC8B, DEPDC1B, OSBP2, SGO1, PTGER4, PIDD1, SSR4, NFYA, TBC1D32, ENSG00000267334, NTF4, ENSG00000258674, GPT2, LPP-AS2, AC008686.1, SPC25,
DMAC2, SLC6A20, FAM111A-DT, CSNK1G3, ATP5MC2, PDE11A, EFNA1, RNF216, MIR4754, KHDRBS3, SLC66A2, RUFY3, COX5A, MMADHC, TMEM177, ENSG00000261067, AVPI1, C15orf40, TGIF1, MISO1, CCDC69, MED23, MIR148A, LINS1, STAT4-AS1,
DCTN6-DT, PRPF19, LINC03052, PGAP1, ZNF74, UBE2D2, LINC02029, H4C8, SVBP, BANF1, XPO1, AC022098.4, CISH, C6orf89, GPR63, SRD5A3-AS1, LGI3, LINC01816, WDFY1, MBD4, AL035701.1, BPNT2, LEPROT, CCNG1, AKT1S1,
LOC105370947, CDK5RAP2, PPP1R18, ZC3H7A, STPG4, ZKSCAN8, LINC02749, ZNF791, MSTO1, CYLD, BTBD6, ENSG00000225969, GPANK1, ADAM10, EIF3D, RNY3, ZNF136, ZNF572, CELSR3, SLC16A1, FBXO28, RPH3AL, KDM8, MLF1, ENSG00000233396,
PRDM4, MAPKAPK2, CDHR3, SH3TC1, CWF19L1, LCTL, ATP6V1F, MLX, CDS1, NUP50-DT, ARL15, SLC39A3, ENSG00000260782, CMTM7, FAM216A, WNT11, TULP3, C11orf58, OSGEPL1, ENSG00000236751, RAP1GAP, ENSG00000232897, FOXN3, MDK, FAM3C,
UCKL1, PXT1, GRHL1, CCNI, SRRM2-AS1, H2AC7, DDOST, MIR6860, KRT19, ENY2, VIRMA, LRP1, C10orf143, EIF3G, NKX3-1, HECTD1, SWI5, MAP3K9, RAB8B, LINC01275, ANKHD1-EIF4EBP3, ENSG00000251537, RRP9, HTR5A, BCL7B,
NPHP3-ACAD11, USP40, TAPT1, PCLAF, MYO7A, PPT1, CALB1, PRH1, MAPK6, NRSN2-AS1, ZDHHC18, LRRC61, NOD2, GSK3B-DT, COX7C, DUSP6, ENSG00000272146, NCDN, ID3, PAPOLG, MAGOHB, REEP6, UGT1A1, NOSIP, GPATCH4,
HNRNPDL, UBQLN1, YPEL4, DMAC2L, TNKS2-DT, PRPF8, FIGNL1, PPP4R2, SLC30A6, LINC03146, IST1, GFI1B, PARP9, ENSG00000158169, PNPLA6, PLD3, SDR16C5, NMT1, AL365436.2, NDUFA12, SPINK4, RAPGEF5, LRRC58, INTS1, UPP1,
DENND2B, AL353771.1, PIP5K1C, XKR9, NABP1, ENSG00000267002, DCAF16, SYNJ2BP, ENSG00000223734, SMPD4, ENSG00000223403, MSL2, ENSG00000230910, ENSG00000248121, WDR53, DZIP1L, ITGA1, ZNF575, UQCC5, ENSG00000243024, KCNS3, WDR83, TAS1R1, CLEC16A, LOC107984948,
CCDC150, SRP14, ATPAF2, FLAD1, LRP2, PSD3, ADPRHL1, OSBPL1A, Vault-3, RETREG2, PLA2R1, KLHL8, ENSG00000260018, NUBPL, ZNF169, SETD5, SHBG, SLTM, ARL6IP1, KIF3B, CCDC134, DNAAF19, MAZ, AP2A2, HDAC7,
TWF2-DT, CIC, COQ10A, ENSG00000228327, SLC8B1, PROSER2, AP005264.1, OTUD4, ENSG00000217094, ABCD3, CCSER1, TNK2

Factor: ZNF83 (zinc finger protein 83)
